# acetate transport

Organism: Danio rerio
Source: Gene Ontology annotations
Aspect: biological process
Evidence codes: ISS sequence or structural similarity

The directed movement of acetate into, out of or within a cell, or between cells, by means of some agent such as a transporter or pore.

Genes annotated directly (1):
- slc5a8l (solute carrier family 5 member 8, like): involved in, ISS

Identifier: GO:0006846
Parent terms: is a monocarboxylic acid transport
